GCGR (Homo sapiens): relations recorded in curated interaction databases

GCGR interacts with ACAD10 (BioGRID) [PMID 33961781]; ADCK1 (BioGRID) [PMID 33961781]; AGPAT4 (BioGRID) [PMID 33961781]; AIG1 (BioGRID) [PMID 33961781]; ALG10 (BioGRID) [PMID 33961781]; ALG3 (BioGRID) [PMID 33961781]; ARFGEF1 (BioGRID) [PMID 33961781]; ARHGEF40 (BioGRID) [PMID 33961781]; ATL2 (BioGRID) [PMID 33961781]; ATL3 (BioGRID) [PMID 33961781]; ATM (BioGRID) [PMID 33961781]; ATP12A (BioGRID) [PMID 33961781]; ATP1A3 (BioGRID) [PMID 33961781]; ATP2B3 (BioGRID) [PMID 33961781]; ATP5PB (BioGRID) [PMID 33961781]; BMPR2 (BioGRID) [PMID 15188402]; BTAF1 (BioGRID) [PMID 33961781]; CAMK1 (BioGRID) [PMID 33961781]; CDS1 (BioGRID) [PMID 33961781]; CERS5 (BioGRID) [PMID 33961781]; CHMP4B (BioGRID) [PMID 31586073]; CHPT1 (BioGRID) [PMID 33961781]; CIP2A (BioGRID) [PMID 33961781]; CIT (BioGRID) [PMID 31586073]; CLN3 (BioGRID) [PMID 33961781].
GCGR interacts with CMTM4 (BioGRID) [PMID 33961781]; COG1 (BioGRID) [PMID 33961781]; COG3 (BioGRID) [PMID 33961781]; COG4 (BioGRID) [PMID 33961781]; COG6 (BioGRID) [PMID 33961781]; COG8 (BioGRID) [PMID 33961781]; COQ8B (BioGRID) [PMID 33961781]; CXCR4 (BioGRID) [PMID 33961781]; CYP2S1 (BioGRID) [PMID 33961781]; DMXL2 (BioGRID) [PMID 33961781]; DYM (BioGRID) [PMID 33961781]; ELOVL2 (BioGRID) [PMID 33961781]; EVI5L (BioGRID) [PMID 33961781]; EXOC5 (BioGRID) [PMID 33961781]; FADS1 (BioGRID) [PMID 33961781]; FASTKD1 (BioGRID) [PMID 33961781]; GCG (HPRD) [PMID 8382034]; GEMIN2 (BioGRID) [PMID 33961781]; GLMN (BioGRID) [PMID 33961781]; GPR50 (BioGRID) [PMID 33961781]; GPR89A (BioGRID) [PMID 33961781]; GPR89B (BioGRID) [PMID 33961781]; GPRC5C (BioGRID) [PMID 33961781]; GUF1 (BioGRID) [PMID 33961781]; HACD2 (BioGRID) [PMID 33961781].
GCGR interacts with HLA-B (BIND); INPPL1 (BioGRID) [PMID 33961781]; INTS1 (BioGRID) [PMID 33961781]; IPO11 (BioGRID) [PMID 33961781]; KNTC1 (BioGRID) [PMID 33961781]; LMBR1 (BioGRID) [PMID 33961781]; LMBRD2 (BioGRID) [PMID 33961781]; LPCAT3 (BioGRID) [PMID 33961781]; MAVS (BioGRID) [PMID 33961781]; MT-ATP8 (BioGRID) [PMID 33961781]; MT-CO1 (BioGRID) [PMID 33961781]; MT-ND1 (BioGRID) [PMID 33961781]; MTX1 (BioGRID) [PMID 33961781]; NCAPH2 (BioGRID) [PMID 33961781]; NDUFC2 (BioGRID) [PMID 33961781]; NIPA1 (BioGRID) [PMID 33961781]; NR2F2 (BioGRID) [PMID 33961781]; OMA1 (BioGRID) [PMID 33961781]; ORAI1 (BioGRID) [PMID 33961781]; PDS5A (BioGRID) [PMID 33961781]; PIGN (BioGRID) [PMID 33961781]; PIGU (BioGRID) [PMID 33961781]; POMK (BioGRID) [PMID 33961781]; PPFIBP1 (BioGRID) [PMID 33961781]; PRC1 (BioGRID) [PMID 31586073].
GCGR interacts with PSMD2 (IntAct) [PMID 25036637]; RAB39B (BioGRID) [PMID 33961781]; RAB4A (BioGRID) [PMID 33961781]; RDH13 (BioGRID) [PMID 33961781]; REEP5 (BioGRID) [PMID 33961781]; RNF170 (BioGRID) [PMID 33961781]; RNF213 (BioGRID) [PMID 33961781]; SETX (BioGRID) [PMID 33961781]; SGPP1 (BioGRID) [PMID 33961781]; SLC10A7 (BioGRID) [PMID 33961781]; SLC19A2 (BioGRID) [PMID 33961781]; SLC25A35 (BioGRID) [PMID 33961781]; SLC25A46 (BioGRID) [PMID 33961781]; SLC35G2 (BioGRID) [PMID 33961781]; SLC5A3 (BioGRID) [PMID 33961781]; SLC6A8 (BioGRID) [PMID 33961781]; SPG7 (BioGRID) [PMID 33961781]; STAMBP (BioGRID) [PMID 32967969]; SYNGR2 (BioGRID) [PMID 33961781]; TAPBP (BioGRID) [PMID 33961781]; TBC1D15 (BioGRID) [PMID 33961781]; TGM2 (BioGRID) [PMID 21988832]; TMEM164 (BioGRID) [PMID 33961781]; TMEM268 (BioGRID) [PMID 33961781]; TMEM68 (BioGRID) [PMID 33961781].
GCGR interacts with TNPO3 (BioGRID) [PMID 33961781]; TP63 (BioGRID) [PMID 21988832]; TPCN1 (BioGRID) [PMID 33961781]; TSPAN15 (BioGRID) [PMID 33961781]; TUBB8 (BioGRID) [PMID 33961781]; USP33 (BioGRID) [PMID 32967969]; VDAC2 (BioGRID) [PMID 33961781]; VPS8 (BioGRID) [PMID 33961781]; WDFY3 (BioGRID) [PMID 33961781]; XPO4 (BioGRID) [PMID 33961781].